# Cancer Stem cell:Larynx

Organism: Homo sapiens
Source: Enrichr library CellMarker Augmented 2021
Set type: marker genes of a cell type
Resource: http://biocc.hrbmu.edu.cn/CellMarker/

Genes (98):
TSPAN11 SEMA5B SOSTDC1 CYYR1 ASXL3 ESRRG FOXJ1 TMEM178A FRAS1 DACT2 FNBP1L ZNF663P CLDN3 MDFI ZNF608 FRZB CFAP95 CAPN13 CHST9 PTPRD DNAI1 TSPAN6 CXADR SYT13 SVOPL
CD24 ZNF334 POU2AF3 TOX3 MYO5B FGFR2 SOX2 PROM1 TMEM200C AQP5 SEMA6A RBP1 ACE2 CIMAP3 CFTR PBX1 B3GALT5 MYCN MS4A8 IGFBP2 CAPN9 USH1C NOS2 MYH14 CFAP65
LRRN1 MYO5C SORBS2 CBLC NYNRIN KLHDC7A FREM1 WNK2 CX3CL1 HCN4 PTPRZ1 CGN CCDC160 VANGL2 STOML3 CFAP90 GSTA1 FOXA3 KDR EPCAM SLC44A4 ZBBX TMEM125 ITGA9 SLC13A2
FUT3 CP MUC4 VWA2 COBL DNALI1 TMPRSS2 SLC44A3 PTPRT TRIM2 MAL2 MCF2L FBN3 WFDC2 PPP1R9A PRSS8 OTX2 PLCH1 ERBB3 AGR3 UNC5D VTCN1 MAOB
